# RAX2 (retina and anterior neural fold homeobox 2)

Organism: Homo sapiens
Source: ChEA3 tissue library, fibroblast
Content: genes co-expressed with the factor in samples of this tissue

Co-expressed genes (300):
TRMT112P6, AP4S1, AL360294.1, STAG3L2, CLXN, RP11-617J18.1, PSMA6P2, RP4-725G10.3, GNB1L, AC006978.6, RP11-443I9.1, AC016700.4, ANP32BP1, ZNF619, ABCB9, TOGARAM2, APOC4-APOC2, PEX1, AC008132.13, HNRNPA1P63, OR6R2P, COX6B2, HPRT1, MLPH, FBXO27,
HSD17B13, TIMM10B, CTD-2186M15.1, CD33, P2RX4, SLC30A3, LRATD1, PTGES3P1, MRE11, BCL2L15, CCNI, DBI, PTGES3L, NME6, NPAP1, MMD, TRIM69, GSTZ1, TMEM40, RP11-2I17.1, PTK6, KBTBD12, TSPAN19, TRIM66, NRP2,
SLC11A1, ZNF470, HMGB1P45, RP11-745O10.4, TMEM14DP, RP11-771F20.1, RP11-434D12.1, SLC25A34, DNAH9, OPA3, PFDN2, SUCLG1, GSTT4, CFHR1, SETP22, SMARCE1P1, SAMD11, SETP3, CACNA1F, CRACR2A, SPDYE21, SLC12A8, RP3-342P20.2, AOC4P, DNAAF8,
TBXAS1, CDHR4, CARM1LP, FHIT, CENPA, RP11-701I24.1, COL27A1, SPP2, CFAP92, RP11-465N4.2, TRPM3, F2RL3, RP11-305B6.1, PHKG1, SLC22A11, UNC79, RPH3AL, GSTM4, LENG9, GNG7, SLC7A9, DGCR5, CLDN16, TMEM69, RP11-151F5.2,
NPM1P33, ST18, RALBP1, RPS6P20, HAMP, ZNF490, ZNF169, RCVRN, MFF, MED18, AC073551.1, MRPL20, UQCC1, EIF5AP2, FFAR1, CIMIP5, LCN12, SPRYD3, NCBP3, RNF216P1, CYP2B6, ANKLE1, DOCK8, ZNF875, RP11-546B8.5,
CYP3A43, AC110926.4, EIF2B4, TIMM8B, SLC19A3, CLNK, RP11-597G23.1, P2RX5-TAX1BP3, RPL21P112, MUTYH, C12orf60, FGF9, TPSB2, RP11-347C12.3, TUBA4A, TSNAX, AGBL2, SYTL1, RP11-464D20.2, FUT1, CTRL, ISY1, RPS4XP1, UBA52, AC006335.11,
HOXA5, SIGLEC8, RP11-3D23.1, RSBN1L, AC074019.2, TRPM6, GAPDHP72, ASB18, STRC, TMEM14B, TRIM54, TMEM266, ACTR3C, CYP4B1, TCF23, RAB26, AFG2A, ZNF497, TRPC3, DIRAS2, MAPT, CP, FAM221A, AS3MT, GTF2IRD1,
C3orf62, ELF5, RP11-401E5.2, KTN1, CTD-2245F17.3, SWSAP1, MYO15A, COMMD10, SLC30A6, ZBED8, RP4-701O16.5, EFHC2, MRO, CCDC144CP, ARFRP1, FAM153B, ITK, LINC02898, CD300LG, GOLGA2P5, RPL21P135, TLL2, ZNF442, SRP54-AS1, POP5,
CTC-329H14.1, LRRC36, SLFN12L, PEX26, ARIH2OS, MTND1P15, CTD-2290C23.2, SLC6A20, RBM41, ST8SIA3, DCDC1, CTB-50L17.14, TSLIG3C, C4BPB, ZNF716, CLN3, RHBDL2, SMIM12, VSIG1, RP11-730A19.5, KLHL33, POFUT4, FLG2, IQCC, NALF1,
TBC1D30, C2orf92, AC156455.2, HSPA8P7, NFS1, CRTAM, NPM1P39, PGAM1, EIF3K, LLPH, TSGA13, RP5-994D16.12, TMEM17, RHBDF2, RP13-130D24.1, C1DP1, ZNF675, ABHD1, COX7C, PTCD1, RNF125, MTF2, CYTH4, MLIP, CSMD3,
CTB-167G5.6, MEFV, ANKRD44, ACTG1P17, ELOCP33, RNF214, HOPX, ETV5, HDDC2, ZNF419, FUT8, CD22, LRRC58, JMJD7-PLA2G4B, MTCO1P25, ZNF785, CTSW, CSAD, COX5A, TREX2, AFMID, RP11-44D5.1, RBM43, ACTMAP, CEACAM19,
MICOS10, POLR2J2, PCDHA10, RPS7P1, YBX1P1, GABPB2, LETM2, RP11-162A23.5, CYP4F11, RP11-515E23.1, PSTPIP1, NPAS3, CHN2, ZNF321P, ZNF713, LRMDA, LRRC3, NOS1, ATP1A4, SNAPC1, ZMAT2, EIF5P1, RP3-499B10.3, FAM78A, SDR42E1
